Phenotype: manganese response variant
Species: Caenorhabditis elegans
Database: WormBase phenotype annotations
Description: Animals exhibit variations in their response to manganese compared to that observed in control animals.
Identifier: WBPhenotype:0001863
Parent terms: is a chemical response variant; is a metal response variant
Child terms with annotated genes: manganese toxicity resistant (5); manganese hypersensitivity (3)

Genes whose perturbation gives this phenotype (4):
- djr-1.1 (Glutathione-independent glyoxalase DJR-1.1): (allele) WBPaper00044774
- smf-1 (NRAMP-like transporter smf-1): (allele) WBPaper00035485
- smf-2 (NRAMP-like transporter smf-2): (allele) WBPaper00035485
- smf-3 (NRAMP-like transporter smf-3): (allele) WBPaper00035485

Further genes annotated to more specific terms (6):
C18D11.3, haly-1, lpr-5, pdr-1, trt-1, ttm-1
